Organism: Homo sapiens
Source: miEAA, NPInter mature

microRNAs (7):
hsa-miR-149-3p, hsa-miR-3064-3p, hsa-miR-3184-3p, hsa-miR-331-3p, hsa-miR-423-5p, hsa-miR-615-3p, hsa-miR-6504-3p

microRNA set: KIFC2
